Organism: Homo sapiens
Source: Enrichr library Rummagene signatures
Set type: gene sets mined from supplementary tables of open-access papers
Resource: https://rummagene.com/

Labelled up (112):
- HLA-DQA2 (major histocompatibility complex, class II, DQ alpha 2)
- MYH6 (myosin heavy chain 6)
- HDAC9 (histone deacetylase 9)
- ZFP36 (ZFP36 zinc finger CCCH-type)
- ZNF750 (zinc finger protein 750)
- RASD1 (ras related dexamethasone induced 1)
- TAMALIN (trafficking regulator and scaffold protein tamalin)
- ZBTB24 (zinc finger and BTB domain containing 24)
- ALB (albumin)
- MAFF (MAF bZIP transcription factor F)
- HBEGF (heparin binding EGF like growth factor)
- NCOA7 (nuclear receptor coactivator 7)
- SAA1 (serum amyloid A1)
- NR4A1 (nuclear receptor subfamily 4 group A member 1)
- HCAR3 (hydroxycarboxylic acid receptor 3)
- RTKN2 (rhotekin 2)
- GH1 (growth hormone 1)
- MATCAP1 (microtubule associated tyrosine carboxypeptidase 1)
- NANOGP1 (Nanog homeobox pseudogene 1)
- JUNB (JunB proto-oncogene, AP-1 transcription factor subunit)
- PRDM1 (PR/SET domain 1)
- CSRNP1 (cysteine and serine rich nuclear protein 1)
- RNF148 (ring finger protein 148)
- IL6 (interleukin 6)
- COL11A2 (collagen type XI alpha 2 chain)
- S100A3 (S100 calcium binding protein A3)
- MAP3K8 (mitogen-activated protein kinase kinase kinase 8)
- DUSP5 (dual specificity phosphatase 5)
- CSH1 (chorionic somatomammotropin hormone 1)
- OFD1 (OFD1 centriole and centriolar satellite protein)
- CLCF1 (cardiotrophin like cytokine factor 1)
- EGR1 (early growth response 1)
- INHBA (inhibin subunit beta A)
- VNN1 (vanin 1)
- LMF1 (lipase maturation factor 1)
- ATF3 (activating transcription factor 3)
- GON4L (gon-4 like)
- HLA-DOA (major histocompatibility complex, class II, DO alpha)
- PPP1R15A (protein phosphatase 1 regulatory subunit 15A)
- EGR2 (early growth response 2)
- YY1AP1 (YY1 associated protein 1)
- CXCL1 (C-X-C motif chemokine ligand 1)
- CSH2 (chorionic somatomammotropin hormone 2)
- VEGFA (vascular endothelial growth factor A)
- DUSP2 (dual specificity phosphatase 2)
- SLCO3A1 (solute carrier organic anion transporter family member 3A1)
- NANOG (Nanog homeobox)
- GSTT2B (glutathione S-transferase theta 2B)
- NLRC5 (NLR family CARD domain containing 5)
- CCDC68 (coiled-coil domain containing 68)
- NANOGP8 (Nanog homeobox retrogene P8)
- CCN1 (cellular communication network factor 1)
- ITIH4 (inter-alpha-trypsin inhibitor heavy chain 4)
- ECHDC3 (enoyl-CoA hydratase domain containing 3)
- KLF2 (KLF transcription factor 2)
- HLA-DQA1 (major histocompatibility complex, class II, DQ alpha 1)
- KLF6 (KLF transcription factor 6)
- EDN1 (endothelin 1)
- GARIN1B (golgi associated RAB2 interactor 1B)
- SIK1 (salt inducible kinase 1)
- ALS2 (alsin Rho guanine nucleotide exchange factor ALS2)
- CCNL1 (cyclin L1)
- ZNF707 (zinc finger protein 707)
- CXCL2 (C-X-C motif chemokine ligand 2)
- CFL2 (cofilin 2)
- TRAF1 (TNF receptor associated factor 1)
- GH2 (growth hormone 2)
- ASCL2 (achaete-scute family bHLH transcription factor 2)
- HES1 (hes family bHLH transcription factor 1)
- ADRB2 (adrenoceptor beta 2)
- MFSD2A (MFSD2 lysolipid transporter A, lysophospholipid)
- NR4A2 (nuclear receptor subfamily 4 group A member 2)
- GSTT2 (glutathione S-transferase theta 2 (gene/pseudogene))
- FOSB (FosB proto-oncogene, AP-1 transcription factor subunit)
- CD83 (CD83 molecule)
- SOCS3 (suppressor of cytokine signaling 3)
- CSHL1 (chorionic somatomammotropin hormone like 1)
- AREG (amphiregulin)
- KRT6C (keratin 6C)
- DUSP1 (dual specificity phosphatase 1)
- IER2 (immediate early response 2)
- KRT6B (keratin 6B)
- AVIL (advillin)
- VMP1 (vacuole membrane protein 1)
- CD55 (CD55 molecule (Cromer blood group))
- CXCL3 (C-X-C motif chemokine ligand 3)
- CBR3 (carbonyl reductase 3)
- HEXD (hexosaminidase D)
- TNFAIP3 (TNF alpha induced protein 3)
- BAIAP2 (BAR/IMD domain containing adaptor protein 2)
- ANKRD37 (ankyrin repeat domain 37)
- ERRFI1 (ERBB receptor feedback inhibitor 1)
- SAA2 (serum amyloid A2)
- GNAZ (G protein subunit alpha z)
- JUN (Jun proto-oncogene, AP-1 transcription factor subunit)
- KRT6A (keratin 6A)
- HCAR2 (hydroxycarboxylic acid receptor 2)
- RAB11FIP1 (RAB11 family interacting protein 1)
- MAGOHB (mago homolog B, exon junction complex subunit)
- INPP4B (inositol polyphosphate-4-phosphatase type II B)
- LIF (LIF interleukin 6 family cytokine)
- AHRR (aryl hydrocarbon receptor repressor)
- XAF1 (XIAP associated factor 1)
- IER3 (immediate early response 3)
- GDF15 (growth differentiation factor 15)
- GADD45B (growth arrest and DNA damage inducible beta)
- FOS (Fos proto-oncogene, AP-1 transcription factor subunit)
- EMP1 (epithelial membrane protein 1)
- STX1A (syntaxin 1A)
- SLC25A25 (solute carrier family 25 member 25)
- DUSP6 (dual specificity phosphatase 6)
- CLEC7A (C-type lectin domain containing 7A)

Gene list: PMC7386311-mmc3.xlsx-VENN UP-103 Common Elements In icSARS H1N1 And icMERS
Study: PMC7386311
